Organism: Macaca mulatta
Source: Gene Ontology annotations
Aspect: biological process
Evidence codes: IBA biological aspect of ancestor; IEA electronic annotation

Genes annotated directly (4):
- TENT2 (terminal nucleotidyltransferase 2): involved in, IEA
- ELOC (elongin C): involved in, IEA
- ELOB (elongin B): involved in, IBA; IEA
- F6XRN0: involved in, IBA

GO term: target-directed miRNA degradation
The process in which a miRNA is targeted for degradation by a non-coding RNA or mRNA. The binding of an RNA to a target miRNA within a RISC complex results in either ubiquitin-mediated degradation of AGO protein or the displacement of the 3' end of the miRNA, exposing it to nucleases.
Identifier: GO:0140958
Synonyms: target-directed microRNA degradation; TDMD
Parent terms: is a miRNA catabolic process; is a post-transcriptional gene silencing; is a negative regulation of miRNA-mediated gene silencing
